Gene set: AGMAT
Species: Homo sapiens
Database: Harmonizome dataset Pathway Commons Protein-Protein Interactions
Description: agmatine ureohydrolase (agmatinase).  (NCBI Entrez Gene Database, 79814)
Link: http://www.ncbi.nlm.nih.gov/gene/79814
Set type: interacting protein
Association: protein-protein associations from low-throughput or high-throughput protein-protein interaction data
Measurement: association by data aggregation

Genes (10):
ELAVL1, FAM50B, MCAT, NONO, SART3, SERPINH1, SF3B3, SF3B5, SNRPA, SRSF11
